Organism: Homo sapiens
Source: Harmonizome
Sets of proteins targeted by drugs by manual literature curation

AR, ESR1, NR3C1, PRLR, SHBG (Fluoxymesterone; An anabolic androgenic steroid that has formula C20H29FO3. (Chemical Entities of Biological Interest Ontology, CHEBI_5120))
ACHE (Huperzine A; A sesquiterpene alkaloid isolated from a club moss Huperzia serrata that has been shown to exhibit neuroprotective activity. (Chemical Entities of Biological Interest Ontology, CHEBI_78330))
GM2A, PLA2G1B (Lpc-Ether)
CSF1R, FLT1, FLT3, FLT4, KDR, KIT (ABT-869)
CNR1 (AVE-1625)
NPR1 (Ularitide)
MPO, PTGS1, PTGS2, SLC22A6, TDO2 (Tolmetin)
GCSH (6-(Hydroxyethyldithio)-8-(Aminomethylthio)Octanoic Acid)
SQLE (Butenafine)
APP (CAD106)
SLCO2B1 (Phthalic Acid; A benzenedicarboxylic acid cosisting of two carboxy groups at ortho positions. (Chemical Entities of Biological Interest Ontology, CHEBI_29069))
CYP3A4 (pradefovir mesylate)
CYP1A2, CYP2D6, SLC6A2, SLC6A3, SLC6A4 (Duloxetine)
F2 (Proflavine)
EDNRA (Darusentan)
IGKC ([4-(4-ACETYLAMINO-PHENYL)-3,5-DIOXO-4-AZA-TRICYCLO[5.2.2.0 2,6]UNDEC-1-YLCARBAMOYLOXY]-ACETIC ACID)
ADORA1, ADORA2A, NT5E, PDE4A, PDE4B, PDE5A (Pentoxifylline)
RRM2, TXNRD1, TXNRD2 (motexafin gadolinium; A metallotexaphyrin that has formula C52H72GdN5O14. (Chemical Entities of Biological Interest Ontology, CHEBI_50161))
PRSS1 (5-Amidino-Benzimidazole)
MIF (3,4-Dihydroxycinnamic Acid)
PRSS1 (Benzo[B]Thiophene-2-Carboxamidine)
CHEK1 (1-(5-CHLORO-2,4-DIMETHOXYPHENYL)-3-(5-CYANOPYRAZIN-2-YL)UREA; A pyrazine that has formula C14H12ClN5O3. (Chemical Entities of Biological Interest Ontology, CHEBI_47193))
CCNA2 (O6-CYCLOHEXYLMETHOXY-2-(4'-SULPHAMOYLANILINO) PURINE)
CALCR, RAMP1, RAMP2, RAMP3 (Pramlintide)
ADH1A (N-Cyclopentyl-N-Cyclobutylformamide)
OPRK1, OPRM1 (V1003)
TOP2A, TOP2B (Dexrazoxane; A razoxane that has formula C11H16N4O4. (Chemical Entities of Biological Interest Ontology, CHEBI_50223))
IMPDH1, IMPDH2 (VX-148)
CSNK1G2 (N-(2-Aminoethyl)-5-Chloroisoquinoline-8-Sulfonamide; A member of the class of isoquinolines that is isoquinoline-8-sulfonamide which is substituted by chlorine at position 5 and in which the sulfonamide nitrogen is substituted by a 2-aminoethyl group. It is an inhibitor of casein kinase I. (Chemical Entities of Biological Interest Ontology, CHEBI_47322))
GBA1 (Velaglucerase alfa)

Collection: DrugBank Drug Targets
